GO term: skeletal muscle fiber development
Species: Mus musculus
Database: Gene Ontology annotations
Description: The process whose specific outcome is the progression of the skeletal muscle fiber over time, from its formation to the mature structure. Muscle fibers are formed by the maturation of myotubes. They can be classed as slow, intermediate/fast or fast.
Identifier: GO:0048741
Synonyms: skeletal muscle fibre development; skeletal myofiber development; skeletal myofibre development
Parent terms: is a myotube cell development; part of skeletal muscle tissue development
Child terms with annotated genes: neuromuscular junction development, skeletal muscle fiber (3)
Aspect: biological process
Evidence codes: IBA biological aspect of ancestor; IDA direct assay; IEA electronic annotation; IGI genetic interaction; IMP mutant phenotype; ISO sequence orthology

Genes annotated directly (30):
- Acta1 (actin alpha 1, skeletal muscle): involved in, IDA PMID:2731651
- Ark2n (arkadia (RNF111) N-terminal like PKA signaling regulator 2N): acts upstream of or within, IDA PMID:35882232; IMP PMID:35882232
- Bin3 (bridging integrator 3): acts upstream of or within, IMP (occurs in skeletal muscle tissue; happens during skeletal muscle tissue regeneration) PMID:23872330
- Cacna1s (calcium channel, voltage-dependent, L type, alpha 1S subunit): acts upstream of or within, IMP PMID:289331; IDA PMID:8143864; IMP PMID:8462749
- Cav2 (caveolin 2): acts upstream of or within, IMP (occurs in skeletal muscle tissue) PMID:17200204
- Col6a1 (collagen, type VI, alpha 1): acts upstream of or within, IMP PMID:21037586 | involved in, IBA
- Dner (delta/notch-like EGF repeat containing): acts upstream of or within, IDA PMID:15965470
- Gpx1 (glutathione peroxidase 1): acts upstream of or within, IMP (occurs in hindlimb musculature) PMID:16962942
- Homer1 (homer scaffolding protein 1): acts upstream of or within, IMP PMID:18268005
- Kel (Kell metallo-endopeptidase): acts upstream of or within, IGI with Xk PMID:24405768
- Klhl40 (kelch-like 40): acts upstream of or within, IMP PMID:24960163 | involved in, IMP PMID:25940086; IBA; IEA
- Large1 (LARGE xylosyl- and glucuronyltransferase 1): acts upstream of or within, IMP PMID:16111892
- Lmod3 (leiomodin 3 (fetal)): involved in, IMP PMID:25774500; IMP PMID:26035871
- Myod1 (myogenic differentiation 1): acts upstream of or within, IMP (results in development of myotube) PMID:19319192
- Myog (myogenin): acts upstream of or within, IMP (occurs in skeletal muscle tissue) PMID:8393145
- Myorg (myogenesis regulating glycosidase (putative)): acts upstream of or within, IMP PMID:19706595 | involved in, IBA; IEA; ISO
- Nfatc3 (nuclear factor of activated T cells, cytoplasmic, calcineurin dependent 3): acts upstream of or within, IMP (occurs in extensor digitorum longus) PMID:11254352; IMP (occurs in soleus) PMID:11254352
- P2rx2 (purinergic receptor P2X, ligand-gated ion channel, 2): acts upstream of or within, IMP (occurs in skeletal musculature) PMID:17706883
- Plec (plectin): involved in, IMP PMID:18490514; IMP PMID:24487589
- Ppp3ca (protein phosphatase 3, catalytic subunit, alpha isoform): acts upstream of or within, IMP PMID:16024798 | involved in, IMP PMID:12773574
- Ppp3cb (protein phosphatase 3, catalytic subunit, beta isoform): involved in, IMP PMID:12773574
- Rcan1 (regulator of calcineurin 1): acts upstream of or within, IDA PMID:16024798
- Ryr1 (ryanodine receptor 1, skeletal muscle): involved in, IMP PMID:18003898
- Selenon (selenoprotein N): acts upstream of or within, IMP (occurs in tibialis anterior) PMID:23325319 | involved in, IBA
- Ski (ski proto-oncogene): acts upstream of or within, IMP (occurs in skeletal muscle tissue) PMID:9284043
- Smo (smoothened, frizzled class receptor): acts upstream of or within, IMP (results in development of slow muscle cell) PMID:22987639
- Spg11 (SPG11, spatacsin vesicle trafficking associated): acts upstream of or within, IMP PMID:28237315
- Stac3 (SH3 and cysteine rich domain 3): acts upstream of or within, IMP (occurs in extensor digitorum longus) PMID:23626854
- Wnt10b (WNT family member 10B): acts upstream of or within, IMP (occurs in tibialis anterior; results in development of myoblast) PMID:15673614
- Xk (X-linked Kx blood group antigen, Kell and VPS13A binding protein): acts upstream of or within, IGI with Kel PMID:24405768

Further genes annotated to more specific terms (3):
- Cntnap1 (contactin associated protein-like 1)
- Pmp22 (peripheral myelin protein 22)
- Cntnap2 (contactin associated protein-like 2)
